# Mo-molybdopterin cofactor metabolic process (GO:0019720)

Organism: Caenorhabditis elegans
Source: WormEnrichr library Coexpression Predicted GO Biological Process 2018
Set type: genes predicted for the term from their co-expression with genes already linked to it

Genes (157):
gst-43, dlc-3, skr-3, syx-3, sid-5, hmg-1.2, marc-4, folt-1, Y52B11A.3, phip-1, arx-6, unc-115, mrps-7, C32E8.9, cri-2, exc-9, dpy-14, ceh-48, strm-1, Y37D8A.25, swt-4, srh-68, mlc-5, hst-3.1, sym-2,
atf-2, mab-5, R07E4.3, phaf-1, tin-9.1, F40F9.10, mrps-18A, crp-1, T07F8.4, madf-2, slc-17.1, scrm-3, C07H6.2, C30B5.2, pmk-3, cst-1, nphp-4, nxt-1, cog-1, W05B10.4, daf-19, W09G3.8, rnf-121, natb-1, F36F2.1,
ina-1, rabr-1, wts-1, atat-2, taf-13, unc-29, amph-1, vhl-1, pifk-1B, tni-1, srh-184, C56E6.2, cwn-2, Y105E8A.20, ZK512.4, ubl-5, trpp-4, egl-26, egl-5, cfap-20, dhcr-7, sand-1, arc-1, rfk-1, vab-9,
gna-1, rsl-24D1, dnj-9, lgl-1, ceh-88, lgg-3, rnp-2, ceh-34, C29F7.3, gfl-1, aps-1, copz-1, mrt-2, dsc-1, tmem-208, gldi-4, kin-32, C43E11.9, snf-1, rab-19, pfut-1, sup-12, sec-61.G, ceh-20, acr-7,
R10E4.9, chw-1, pbo-5, cln-3.2, aps-2, stn-1, F54B8.4, pkc-3, elt-6, rer-1, tmd-2, pqn-68, gpx-1, ndx-4, efn-2, josd-1, sulp-3, nhx-5, emre-1, gtf-2A2, sel-12, cal-1, gly-13, dph-3, pfn-3,
unc-97, lsm-1, bec-1, gakh-1, nsy-4, tin-13, his-41, dhhc-9, ZK792.7, aff-1, swt-2, unc-62, his-71, sftd-3, srh-291, tap-1, ptps-1, ceh-89, F26D11.1, hlh-8, immp-1, F57B9.1, hsb-1, hst-6, C01A2.4,
cki-1, rnt-1, srh-78, ndx-8, T07A9.12, cuc-1, cap-1
